Bacillus anthracis str. A0248: curated Gene Ontology annotations
Source: UniProt-GOA
Evidence codes: ISS sequence or structural similarity

glycerol kinase activity (molecular function, GO:0004370)
- glpK (Glycerol kinase): enables, ISS

glycerol metabolic process (biological process, GO:0006071)
- glpK: involved in, ISS
